cephalic vascular rudiment
Drosophila melanogaster, Alliance of Genome Resources curated wild-type expression

Structure extending dorsal to the late embryonic or larval esophagus and contacting the aorta (de Velasco et al., 2004).

Identifier: FBbt:10005349
Synonyms: cephalic vascular remnant; procephalic vascular rudiment
Parent terms: is a head mesoderm derivative; is a multicellular structure; part of head

Genes expressed here (3):
- NK7.1 (NK7.1): (embryonic stage 15, RNA in situ); (embryonic stage 14, RNA in situ); 2 more
- tin (tinman): (embryonic stage 13, immunohistochemistry) PMID:15385159; (embryonic stage 15, immunohistochemistry) PMID:15385159; 1 more
- tko (technical knockout): (embryonic stage 15, RNA in situ); (embryonic stage 16, RNA in situ); 2 more
